Organism: Homo sapiens
Source: DSigDB
Evidence: ChEMBL activity

Targets (6):
- CYP1A2 (cytochrome P450 family 1 subfamily A member 2): AC50 15848.9 nM
- CYP2D6 (cytochrome P450 family 2 subfamily D member 6 (gene/pseudogene)): AC50 12589.2 nM; Potency 12589.3 nM
- HSD17B10 (hydroxysteroid 17-beta dehydrogenase 10): Potency 25118.9 nM
- TP53 (tumor protein p53): Potency 6309.6 nM; Potency 25118.9 nM
- EHMT2 (euchromatic histone lysine methyltransferase 2): Potency 1412.5 nM
- MAPT (microtubule associated protein tau): Potency 22387.2 nM; Potency 17782.8 nM; Potency 19952.6 nM

Compound: apomorphine
